NRF1 (nuclear respiratory factor 1)
Homo sapiens, ChIP-Atlas target genes

Method: ChIP-seq peaks within 1 kb of the transcription start site, averaged over public experiments; at most 1,000 genes are listed

Genes ranked by mean peak score (1000):
FAM220A, ANKRD26, XRCC5, THOC3, SPRTN, EXOC8, EID2B, MOK, HEMK2, C10orf88, PREB, SRSF10, ZNF12, NDUFA8, MORN5, SDHA, CCDC127, LOC100289561, PDRG1, FAM222B, DAGLB, MRPL24, ZBTB17, ASNSD1, ASDURF,
PAGR1, MCRS1, LINS1, ASB7, SAMHD1, RALGAPB, RAB35, MEGF8, WDR4, COX6A1, S100A13, CHTOP, RAD21, TUBD1, RPS6KB1, TSLIG3A, RABIF, KIFAP3, PPME1, C2CD3, MRPS18C, HELQ, CSNK1A1, FAM24B, TXNL1,
RBAK-RBAKDN, RBAK, SYS1, MAPKAP1, ZNF576, IRGQ, RFX1, FNBP4, TMX1, MAN1B1, OCIAD1, HINT1, DTX2, EXOSC2, MTHFSD, POFUT2, ZMYM4, INTS13, FGFR1OP2, SEC61G, POU2F1, PITPNB, SPDL1, KATNIP, GTF3C1,
DNAJA3, USP21, POLA2, MTCH2, NDUFA6, OPA1, CYRIB, B9D1, SMARCA4, TMEM250, SH3YL1, ACP1, SELENOI, ADGRF3, PHF14, NPRL3, SRPRB, EID1, POM121, INTS2, CKLF-CMTM1, CKLF, ZC3H8, AP3B1, APC,
RPS29, OSCAR, NDUFA3, SMIM11B, SMIM11, GRB2, ELOF1, NDUFA12, SAYSD1, PABIR1, NAPG, RBM12B, SLC30A5, ABCF3, ENTPD6, ATP5PO, EXOSC5, BCKDHA, COMMD8, EEF1G, TOMM20, PHF23, ANGEL2, SPPL2B, LSM7,
C1orf74, TMEM43, CHCHD4, KHDRBS1, HBS1L, SCAF11, ATP6V0E2, PHF12, LOC100421372, HSPA14, CDNF, MYPOP, CEP20, ALAS1, RSL1D1, PIP5K1A, SYNGR4, GDF5, CEP250, UBN2, FARSB, NUP107, FITM2, MRPL45, ZBED11,
CSDE1, THAP12, GVQW3, SLC2A11, RPL36, DDRGK1, MLH3, ADI1, FBXO46, ZNF638, SMIM14, PGP, GFOD2, KIF22, PALB2, DCTN5, SPC24, TRIM37, ZMYM1, SMARCC1, MTHFD1, EIF2D, ERCC6, GATD3B, GATD3,
WDR43, PARD6A, ACD, MLST8, NUP50, RAD23A, YEATS4, SUMF2, AMACR, XRCC2, LUC7L2, FMC1-LUC7L2, FMC1, TMEM109, ENDOG, UPF2, COG6, DHDDS, EIF2AK1, RDM1, NOB1, CHMP7, MIS18A, ERGIC3, PPP5C,
MAPK7, DPF2, FADD, GDPD1, MRTFB, GNPDA2, YJU2B, BLOC1S4, ZNF286A, TAOK2, PAPOLA, IQCC, NF1, MAP2K2, RAB1B, MRS2, VARS2, PDXDC1, NANP, SKIC3, ARSK, ASXL2, HINFP, EIF3E, WDR5B,
PAM16, ZNF652, ENDOV, SBNO1, VCF1, MTNAP1, CKS2, CENPBD1P, TSEN2, SCAPER, GOPC, CCNI, CRB1, THAP5, DNAJB9, RSRP1, FAM219B, TOMM7, CCDC150, SEPSECS, PFKFB4, NBPF1, SRP54, PSMA2, MRPL32,
HEXIM1, DHX34, CNTROB, ARMC2, ZSCAN32, ZNF174, AKTIP, PWP1, TMEM14A, BTF3, ANAPC7, HASPIN, FLYWCH2, DLD, CANT1, ATP6V1C1, ZDHHC12, DHRS7B, CCDC12, PRMT2, ZC3H14, KDM3A, RANBP3, TSSC4, EID2,
TMEM209, CARNMT1, MYBBP1A, DYNC2I1, UQCRB, SHMT2, LONP1, CATSPERD, TMEM106B, ERCC2, GTPBP10, GOLGA1, PHC3, TERF2IP, KARS1, ZNF713, SINHCAF, HP1BP3, KCTD13, SELENOT, ASB8, GMCL1, PTK2, PLK4, TOLLIP,
SLC37A4, C15orf40, PI4K2A, SNAP47, JMJD4, CHMP3, VPS13A, AP1M1, PLS1, HNRNPH1, SRD5A1, IFT172, MED4, RPL8, TRIM23, TRAPPC13, SHLD3, BRK1, TRNAU1AP, SSB, BCL10, SIRT6, ANKRD24, TMED4, RNF149,
ADAM10, ASCC1, ANAPC16, NUDCD2, HMMR, TIA1, ZBTB21, ZDHHC16, EXOSC1, ZSCAN30, USO1, PIGF, CRIPT, ATP6V1G1, PCGF1, HACL2, PGAM1, ZC3H15, UGGT2, PCNX3, MOCS2, DSN1, ITFG2, ATP5MC2, TRMO,
ZFAND3, RAB18, RTN3, COQ3, TBC1D32, CASP2, SPG11, ZNHIT1, PLOD3, STARD10, CHD1, TMEM63A, PARK7, WIPF2, FAM234B, CIPC, GEMIN2, EIF2S2, ZHX3, PTPN4, CCNT2, NDEL1, ABCA3, TPX2, TRIT1,
DCAF8, SEC22C, DYNLT2B, SS18L2, PDCD2L, CC2D1A, BRME1, MROH1, IFT70A, AGFG2, SART1, DPYSL2, LOC100287896, LIPT2, MRPL17, WIPI2, FIP1L1, RFXANK, BORCS8, SAMTOR, POLG2, MPC2, DCAF6, EEF1AKMT1, KDM8,
XRCC1, TZMP1, ATP6V1F, DNAJC5, POLR3B, DNA2, ZNF559-ZNF177, ZNF559, NIPA2, CNOT4, SAFB2, SAFB, EIF1, KNL1, EXOSC10, ZBTB43, PFDN1, ATXN7L3B, ROPN1L, RCBTB2, CYCS, VAPB, SPATA1, PPM1D, GNG5,
TAF6, CNPY4, DAD1, TRMT61B, RNF8, MKNK2, IDE, PTCD3, POLR1A, PPP2CA, RNF19B, DNAJC25-GNG10, DNAJC25, COP1, BAHCC1, ZNF281, ZMAT5, UQCR10, AP1G2, PACC1, ABCB10, ALG8, GTSE1, TSPAN10, NPLOC4,
AKIRIN2, LYPLA1, TRIM46, KRTCAP2, ZNF14, SLC60A2, TCF19, CCHCR1, PTGR2, ZNF747, CCT5, ATPSCKMT, AARSD1, KIF3A, AXDND1, TMEM38A, SMIM7, SPRYD7, NAA25, BLOC1S2, TMEM141, ATG7, DUSP18, ARMC5, AFG2B,
GATM, RPL19, IPO11, SPATA4, STX12, PDCD6IP, INTS3, RRP1, MST1, POMT1, EEF1A1, VCPIP1, C8orf44-SGK3, PELI1, SPDYE14, SPDYE10, SPTLC1, CCDC167, RPUSD4, SIRAL1, CNOT1, ZFR, RAPGEF6, NSMCE3, SETD4,
RPL13A, E2F6, CHORDC1, CCS, CCDC87, TRMT11, TFG, PPP6C, MKNK1, SUGP2, ARMC6, IRF3, BCL2L12, NR1D1, SLC38A12, NAT9, HEATR5B, GPATCH11, ZFYVE27, NOMO3, SLC39A7, RXRB, IFNAR1, CC2D1B, PUM2,
FBXO31, ZNF624, PPP6R1, CBX1, NBPF15, RAB23, SHC1, CKS1B, ADIPOR2, XPO5, POLH, PGLS, SREBF1, STARD6, C18orf54, CBX5, MAP1LC3B, MTFMT, ARPC1A, FAM227A, CBY1, SYMPK, PLEKHB2, RBM19, RBM7,
C11orf71, NOMO2, MBD1, INO80C, PDIA5, PSMA4, SBDS, MRPL10, LRRC46, VPS26B, NCAPD3, AFTPH, SESN1, CEP57L1, PIGH, SENP2, DIDO1, SLX4, TIGD6, HMGXB3, MAP4K1, EIF3K, MSH2, TMEM115, VDAC3,
RPP14, HTD2, BLTP1, RAB1A, TAX1BP3, EMC6, ARMC7, EMSY, TCP1, MRPL18, ZNF554, POMT2, GSTZ1, FZR1, PTPN23, SCO2, MRI1, ZNF182, SPACA5, SLC35D1, CCT8, ZNF497, SUCLA2, COX18, CPLANE2,
MYCBP, PTRHD1, CENPO, ZNF2, ELP6, SRSF11, POP7, CACYBP, TMEM182, SLC67A2, RAD51AP1, FERRY3, EXOG, AP2M1, MCOLN1, ACTN4, MMADHC, CCDC97, YIPF5, KCTD16, SDHB, PEX16, ZBTB49, NBPF3, LYAR,
THAP11, UNK, AKT2, CENPI, SDCBP, LSM4, CCDC61, SNRNP35, SRRT, TDP2, ACOT13, LRCH3, SNRNP70, BANP, TBC1D5, CDC42, RSPH3, SPOP, WARS2, HOXC6, HOXC4, CSE1L, GPSM2, SDR39U1, CFAP418,
C5orf24, TMEM91, B9D2, POLN, HAUS3, DCAF12, MKRN1, PPA1, PATL1, PAIP2, BTRC, PPP1R11, TTC32, RSRC1, UQCC5, BORCS7, ZFP69B, GLIPR1L2, RPP38, NOMO1, EPS15L1, AMZ2, MSL2, UQCRFS1, NFX1,
STK32C, LRRC27, MRNIP, VGF, PRR29, CEP295, NPM1, POM121C, SAP18, ZFAND2A, TMED9, TBCA, SMAD4, YIPF2, TIMM29, PGRMC2, CXorf38, KAT2A, CLN5, OS9, BBS9, TBK1, HSPA8, ZNF865, UQCRC1,
CYTH2, TOR1AIP1, SMG9, PPP1R12B, GTF3A, EED, RGL1, ARPC5, MLX, MYO9B, HAUS8, RPL26L1, TGDS, RAD18, SLC39A10, ZWINT, TFB2M, CNST, SPAST, TBCB, POLR2I, TIGD1, EIF4E2, KLHL27, PLD3,
C19orf47, ZMYND12, PPCS, CCDC30, MTG1, MED20, BYSL, GPAA1, ZNF473, VRK3, MYL5, KANSL1, WDR13, SNRPB2, TSACC, CCT3, TNKS2, ALKBH5, ARPC2, UQCC1, THAP7, ATP5ME, B3GALNT2, KANK1, SSNA1,
ANAPC2, TMEM175, GAK, COPB2, RBM12, CPNE1, ZNF285, PRPF39, AIP, RTCA, ARLN, SPRY4, TIMM9, KIAA0586, ZNF391, REEP4, TMEM106C, RIDA, POP1, TIMM13, SMC4, IFT80, LYSMD3, ZMAT2, CCNG2,
HNRNPA1, BBS2, AGPAT5, ARF4, SLC3A2, POLR2J3, EDEM2, OTUD6B, LIAT1, HEXIM2, SAE1, HILPDA, ATAD3A, COX5B, HGS, ARL16, CDKL3, CLASP1, IP6K2, EXT2, TPCN2, PRIM2, GNPAT, FSAF1, VPS4B,
TRMT112, PRDX5, SLC35B3, ATF6B, RABGEF1, NBEAL1, OAZ2, YARS2, OTULIN, ZNF546, LYPLAL1, PBLD, HNRNPH3, CIAO3, PKMYT1, SRSF1, OSER1, NUP214, SLC39A6, DYRK1B, ZFYVE16, RTL10, GNB1L, CISD1, ZNF484,
NXF1, TMX3, CCDC102B, NAPB, CDC7, POT1, LRPAP1, TTBK2, DFFB, CEP104, GNPTAB, TAF7, SARS2, MRPS12, MAP3K14, ESCO1, SZRD1, NAA16, MTRF1, FBXW5, C8G, GTPBP8, WWP1, DOLPP1, SERTAD3,
CEP63, ANAPC13, NOL7, LSM1, BAG4, GARIN5A, EMC10, UVSSA, TRIM39, ZC2HC1C, ACYP1, PIGX, CEP19, CASTOR2, RWDD2B, MCPH1, NAGK, OARD1, NFYA, P3H1, TMEM14B, EIF4E, TRAPPC9, FANCL, SIKE1,
NUP62, IL4I1, ATF5, METTL15, KIF18A, ZMAT3, KLHL7, UBA52, DDX41, PPP2R1A, MCM6, PPP1CB, PPP1R12A, RHEBL1, INSIG2, CENPS-CORT, CENPS, ZC3H3, FIGNL1, CCDC125, RSL24D1, ANAPC11, ALYREF, SNW1, ATAD1,
MAD2L1, INTS7, DTL, RABGGTB, TPRA1, MCM2, IFT27, CHMP5, BAG1, FAM120B, TDP1, FXR2, MAP2K7, CHKB, MED18, STX4, TRAPPC3, NAE1, GABPB1, EHMT1, NUP85, DNAJB12, TMEM50A, BLOC1S5, EIF5A,
RETREG2, CNPPD1, ACYP2, SARS1, COPG1, CFAP206, FAM32A, ZNF468, GOLGA8B, RAB8A, PNISR, ERICH1, SDHAF4, MESP1, SRRM1, GAPVD1, SMYD3, SLU7, PPP2R3B, RAD23B, SIRT5, HNRNPM, RPRD2, SIX5, NDUFAF4,
KLHL32, ZNF583, SKA1, SIN3B, NDUFS8, IP6K1, CNIH1, SEC24C, SLC35A4, APBB3, UTP20, INTS11, CPTP, NDUFS7, HSDL2, ZNF701, PSTK, CHMP2B, VPS8, CEP120, LTO1, ZNF765-ZNF761, ZNF765, PHB1, SHBG,
CDKAL1, RAD54B, VPS35, FLYWCH1, RAB3GAP2, MIB1, STK38, NAT10, ACAD9, LIG3, ZBED8, RHPN1, UXS1, OXSM, NGLY1, MPHOSPH6, RBMX2, SULT6B1, CEBPZOS, PAN3, GIT2, GPATCH8, VPS13C, SF3B1, SDHD
